# MP:0011368 increased kidney apoptosis

Organism: Mus musculus
Source: Enrichr library MGI Mammalian Phenotype 2017
Set type: genes associated with a phenotype

Genes (22):
Alms1, Crim1, Fat4, Fen1, Fgfrl1, Gstz1, Hspa1b, Lama5, Lgr4, Lin7c, Lrrk2, Nfat5, Nos3, Notch2, Osr1, Pax2, Polb, Pou3f3, Pkd2, Ret, Rrm2b, Tfap2b
